Organism: Canis lupus familiaris
Source: Gene Ontology annotations
Aspect: molecular function
Evidence codes: IBA biological aspect of ancestor; IEA electronic annotation

Genes annotated directly (5):
- EAF2 (ELL associated factor 2): enables, IBA; IEA
- OPRL1 (opioid related nociceptin receptor 1): enables, IBA
- TCEANC: enables, IBA
- TCEANC2: enables, IBA
- TEFM: enables, IBA; IEA

Genes annotated directly: enables, IEA (4):
- AFF1
- CDK9 (cyclin dependent kinase 9)
- EAF1 (ELL associated factor 1)
- MYZAP (myocardial zonula adherens protein)

GO term: transcription elongation factor activity
A molecular function that stimulates the elongation properties of the RNA polymerase during the elongation phase of transcription. A subclass of transcription elongation factors enable the transition from transcription initiation to elongation, while another class rescue stalled RNA polymerases.
Identifier: GO:0003711
Parent terms: is a transcription regulator activity
